Transcription factor: ZNF443 (zinc finger protein 443)
Species: Homo sapiens
Database: ChEA3 tissue library, endocrine glands
Content: genes co-expressed with the factor in samples of this tissue

Co-expressed genes (300):
RP11-1012A1.7, SGPP1, SOCS4, MCM7, CSAG1, PPM1AP1, PRPF38A, RBL1, PPP2R2A, YWHAG, AC004980.10, MAGEA12, SAR1A, ZNF367, ZNF887P, SHOX2, CTD-2561J22.2, AMD1, IFRD1, NCR3LG1, ZBTB11, GPNMB, RP11-330M2.4, ZNF625-ZNF20, ZNF680P1,
RP4-814D15.1, PVR, RALGAPA1P1, SCML1, PAGE2, HDGFL1, PNP, MAGEA2B, RP11-1070B7.2, ZNF844, MAGEC2, RCOR1, ATAD2, VCX3B, SDCBP, KRT18P54, CEP152, ULBP3, HACD2, MTPN, PTGS2, BAZ1B, VCX3A, VMA21, FRAT2,
YES1, FBXO33, AC012513.4, THAP12P3, RP3-477O4.5, ODC1, DYRK3, TPM3P1, TFRC, SLC6A8, HASPIN, RNGTT, LAMP2, STRIP2, DTL, OR2W6P, GPR3, EZH2, CFHR3, FAM111B, MAGEA2, CDK2, RP11-959I15.1, RAB8B, CEND1,
CSAG4, RP11-30H9.1, AC073091.2, TAF9, CDC25A, RBM24, NUP58, RP11-272L13.4, CYCS, RHEB, YTHDF2, RRAGD, INSYN2A, E2F1, MTND4P32, MTND5P26, HRK, SRPK2, ZFYVE1, FERMT2, ONECUT2, HIF1A, ZNF878, ZNF433, XRCC3,
AKAP9, CD70, SEC61A2, CDC42, C4orf46, SUCLA2P2, HES4, RP11-680G24.4, ZNF441, GNG12, ZNF473, PSEN1, ARHGAP5, C2orf66, KLHL15, MAGEA1, DNTTIP2, CTD-2114J12.1, MYH13, ZNF35, TET1P1, RP11-753G20.2, LIN54, WDR49, VGF,
USP12, IER3IP1, NUFIP2, MAGEA3, HEPACAM2, AC004980.7, HUS1, OR2L1P, NXT2, HELLS, NEU1, LRRC66, CHD1, NAMPTP1, C9orf153, EIF4A2P2, ARRDC3, RRN3, HOXA11, TWSG1, CTDSPL2, MCM10, TMEM38B, RHOQP1, VDAC1P12,
WDR47, ADM, SLC39A14, MKLN1, C1orf216, MYH4, MEX3D, EAF1, IFIT2, RP11-635N19.2, PHTF2, OR52E7P, M6PR, SLC6A10P, COX10, SLC19A2, SI, GUCY2F, RP3-407E4.4, SERPINB2, CXADR, MDFIC, PLEKHF2, OR2B6, ZNF146,
PTGER2, PAGE5, COX6A1P2, PAICSP1, KRT18P63, POLA1, NCAPG2, CTD-2540L5.9, TLCD3A, CCNT1, ZNF484, NDUFB8P1, DUTP2, HMGB1P14, FANCB, PSMD8, NUP153, ZNF398, TOR1B, ZNF695, WDR76, ARL5B, GUCA1B, HAPLN1, ZNF410,
ORM1, ISL2, WNT16, OR2B2, ZNF14, GCNT1P2, SLC25A1P5, KYAT1, PPP1R15A, GAPVD1, RP1-106C24.1, ATP6V1D, AC009022.1, E2F3, ZNF800, KPNA4, MAGEA5P, RP11-235P11.1, SEPTIN7P6, DDX20, PSMD10P1, CTBP2P8, ILRUN, RP3-406C18.2, ZNF136,
PAXBP1, ARL13B, RP11-333E13.2, RBM27, GLA, MOB1A, USP36, ADCY8, ZNF625, CDH24, RP11-1134I14.2, RASAL2, PTP4A1, CDC6, CXCL2, TMEM38A, MIA, ZNF385B, TIPARP, CELF1, RBM15, AC002075.3, KLHL26, RPL21P121, RP11-274B21.1,
SMURF1, USP1, ZNF730, RP11-1070B7.3, RPS2P1, OR2W2P, FANCA, MAD2L2, TNFAIP6, XRCC2, CBLN2, TRMT61A, MFAP3, RBBP4, CRYZP1, ZNF700, SET, SETP10, TYW1B, PTBP3, RLF, RP11-272L13.2, LBP, ZNF44, PAQR3,
SLC16A1, HBP1, ELL, ZC3H12A, LCORL, SLC35A2, ZNF627, CGA, TUBB2A, EREG, ADAM20, NBPF26, RPRD1B, KLHL11, AL022344.2, BAG4, RP11-225N10.3, UBQLN1, LSMEM1, GARRE1, AC018463.4, CDKN2AIP, CTC-429C10.7, BRI3, OTOGL
